Glutamatergic cerebellar nuclei mid (glucn mid), Brain
Mus musculus, singleCellBase

Papers: Resolving medulloblastoma cellular architecture by single-cell genomics
Tissue: Brain

Markers, PMID 31341285 (2):
Lhx10, Meis2
